torasemide pharmacodynamics pathway
Homo sapiens, Rat Genome Database Pathway Ontology annotations

The pathway of torasemide-target interaction and of the biochemical or physiological responses to drug. Genetic variations can cause differences in the response of the organism to the drug.

Identifier: PW:0002252
Parent terms: is a torasemide drug pathway
Evidence codes: EXP inferred from experiment

Genes annotated directly: EXP from SMPDB (34):
AQP1 AQP2 AQP3 ATP1A1 ATP1A2 ATP1A3 ATP1A4 ATP1B1 ATP1B2 ATP1B3 ATP1B4 CLCNKA FXYD2 NR3C2 SCNN1A SCNN1B SCNN1D SCNN1G SLC12A1 SLC12A3 SLC12A6 SLC14A2 SLC1A1 SLC22A2 SLC22A6
SLC38A4 SLC3A1 SLC3A2 SLC6A20 SLC7A5 SLC7A6 SLC7A7 SLC7A8 SLC7A9
